PMC6627235-EMBJ-38-e101082-s005.xlsx-Proteins DOWN STIL-KO-Hs Orthologue
Homo sapiens, Enrichr library Rummagene signatures

Study: PMC6627235
Set type: gene sets mined from supplementary tables of open-access papers
Resource: https://rummagene.com/

Labelled down (35):
CEP70, CIBAR1, MAP2, POC5, TUBA8, ALMS1, EDC4, YWHAZ, CEP57, SPATA6, CEP41, TUBGCP3, CEP85, POC1B, CEP44, HSPA2, TUBGCP6, CEP76, CEP192, TUBGCP4, CEP78, CCDC171, CEP120, POC1A, TUBGCP2,
SAXO6, CEP164, CEP19, ODF2, CEP112, TUBA4A, ENKD1, TUBB3, CEP135, DZIP1
